# amylin receptor 2 signaling pathway

Organism: Macaca mulatta
Source: Gene Ontology annotations
Aspect: biological process
Evidence codes: IEA electronic annotation

The series of molecular signals initiated by an extracellular amylin, or another ligand, combining with an amylin receptor 2 (AMY2), a G protein-coupled receptor complex, on the surface of the target cell. The AMY2 signaling pathway can also be initiated by adrenomedullin (AM/ADM).

Genes annotated directly: involved in, IEA (4):
CALCA CALCR IAPP RAMP2

Identifier: GO:0150060
Synonyms: AMY2 signaling pathway
Parent terms: is a amylin receptor signaling pathway
